spinocerebellar ataxia 37
Mus musculus, Alliance of Genome Resources disease annotations

An autosomal dominant cerebellar ataxia that is characterized by progressive ataxia and dysarthria, presenting in mid-adulthood, and has material basis in mutation to the DAB1 gene.

Identifier: DOID:0050984
Synonyms: SCA37; spinocerebellar ataxia type 37
Parent terms: is a autosomal dominant cerebellar ataxia
Evidence codes: IEA electronic annotation

Associated genes (1):
- Dab1 (disabled 1): implicated via orthology, IEA based on DAB1 (Hsa)
